Gene list: positive regulation of wound healing (GO:0090303)
Species: Drosophila melanogaster
Database: FlyEnrichr library GO Biological Process 2018
Set type: genes annotated to a Gene Ontology biological process

Genes (12):
Cad96Ca, Cdc42, dia, Egfr, holn1, Mtl, Pkn, Rac1, Rac2, Rho1, rl, Rok
